# response to Thyroid stimulating hormone

Organism: Rattus norvegicus
Source: Gene Ontology annotations
Aspect: biological process
Evidence codes: IEP expression pattern

Any process that results in a change in state or activity of a cell or an organism (in terms of movement, secretion, enzyme production, gene expression, etc.) as a result of a Thyroid stimulating hormone stimulus.

Genes annotated directly (1):
- F7 (coagulation factor VII): involved in, IEP PMID:21382270

Further genes annotated to more specific terms (8):
- Rplp0 (ribosomal protein lateral stalk subunit P0)
- Slc5a5 (solute carrier family 5 member 5)
- Apex1 (apurinic/apyrimidinic endodeoxyribonuclease 1)
- Rpl7a (ribosomal protein L7A)
- Rplp2 (ribosomal protein lateral stalk subunit P2)
- Rplp1 (ribosomal protein lateral stalk subunit P1)
- LOC100360522 (ribosomal protein P1-like)
- Rplp1l1 (ribosomal protein lateral stalk subunit P1 like 1)

Identifier: GO:1904400
Parent terms: is a response to glycoprotein
Child terms with annotated genes: cellular response to Thyroid stimulating hormone (8)
